Organism: Homo sapiens
Source: ChEA3 tissue library, all tissues
Content: genes co-expressed with the factor in samples of this tissue

Co-expressed genes (300):
GBP1P1, KLLN, MTHFD2P1, SULT1A1, RP11-93O17.2, PCNX2, CHST5, HMGN1P14, PDGFA, HTATSF1P1, DCUN1D3, GPR35, LRRC37A, RP11-38O23.4, PPM1N, RP11-354K4.1, ZNF688, ZNF414, CDKL1, RPS3AP46, RAB12, ZNF578, GPR85, PCDHB1, AC008686.1,
SHOX, SLC25A48, SLC60A2P1, UBTFL9, SCUBE1, GCM1, CACNA1A, RP11-113I24.1, RNASEH2B, RP5-928E24.4, VDAC1P8, DNAJB5P1, PPARA, ZNF66, MYO3B, PGBD4, RP11-43P5.1, NTNG1, PLEKHA3, AC091493.1, PTGIR, HNRNPA1P54, TRIM72, SDC3, RPGRIP1,
LHX2, NOVA2, USF1, NOG, FGF8, PRRG3, RPSAP48, FGF18, EFR3B, SFI1, FKBP9P1, CSF2RA, ARK2C, PLAG1, PPIL6, RPS2P45, RSKR, TTC39C, RHD, ALG14, RNF122, RRN3P3, BTBD7P1, CD47, IBA57,
CPEB1, RP11-24B13.2, SPATA4, KCNJ3, SIX3, GPLD1, ABC7-42418200C9.1, SSH1, CELF5, HNRNPA1P40, SYT12, RP3-455H14.1, MARVELD2, SRGAP1, RP11-503N18.5, RP11-473P24.2, RP11-358L22.2, RP1-34L19.1, LYPD4, ARHGEF10, CFAP251, OSBPL6, TIMM50, MEX3A, RP11-628J14.1,
EEF1A1P31, ARID3A, NEUROD2, BPNT1, CTD-2299E8.1, USP27X, SPATA17, RP5-994D16.11, MAS1, CNR2, DPP6, ZNF493, SLITRK5, LPIN3, BTN3A2, CTD-2062F14.2, RNF150, DAW1, NABP1, MEMO1, RP11-350G24.2, CNGB1, RP4-569D19.5, TFAP4, MOGAT3,
ISLR2, GJD2, GDPGP1, DNASE1, RPS6KA6, LIPH, ADRB1, MMACHC, SENP2, KCNJ2, RPS15AP38, FBXL17, MS4A2, ZNF557, MIX23, AFMID, LHX5, STAG2, WNT3, SLITRK4, NIFKP4, PDZD7, BCDIN3D, FAM124A, ZC2HC1C,
RP11-179A10.2, RP11-329N22.2, FEM1A, AC067940.1, DMRTA2, ZNF302, GMFB, ZNF26, RP11-44M6.3, SCRG1, SERAC1, AC073055.2, TTL, SUZ12P1, KRTAP5-4, KXD1, AC017080.1, CRB1, AC004386.4, MORC2, UBTFL11, COMMD4, FAM184B, MAGED4, LINGO1,
IRF2BPL, MYO10, FAM227A, HS3ST1, RP11-484L7.1, MARCKSL1P2, RP11-154D6.2, NUBPL, KIAA1210, ZBTB20, TRIM41, AC006509.7, BROX, RPL17P25, COG8, CELF4, ZNF397, RP11-820K3.2, KLHL34, DBP, DNMT3A, DPPA4, CICP27, RP11-325O24.5, POMT2,
CNIH2, C10orf67, NACAD, BMPR1B, STK33P1, GPC2, YIPF4, GPATCH2, TNFSF13B, RP11-324H7.1, RAD52, LRRC69, HES7, CNNM2, KRT18P38, LLNLF-187D8.1, GDF11, NDUFV3, FIS1, FADS3, GPALPP1, CEP41, VRK3, MAP6, ZC3H8,
PLD5, ARHGEF26, FMR1, GABBR2, PITX1, ZNF320, PARD6B, AHDC1, PPIAL4G, MIA2, SALL4, IL1RAPL1, SLITRK2, GAL3ST4, H3P6, MAPKBP1, ARIH1, RND2, ATAD3C, RP11-61F5.1, ING1, NEUROD1, RPS15AP40, C3orf18, C12orf57,
SRSF4, MS4A10, FOXD2, PDE11A, MAFF, ZNG1C, SCLY, SAG, AC002429.5, ATF6, KLHL30, NEK8, ERCC4, NUDT6, LMO3, SAMD12, COA8, OR8B5P, FIMP1, ELAVL3, CYCSP35, KCNMB1, NGB, RP5-878I13.1, NEDD4L,
RSRC1, AC069154.4, MAP1B, PRCP, NEDD9, NICOL1, VPS53, DDAH2, PPARG, GPM6A, CTD-2218G20.1, MAVS, RPL7AP73, KIF5C, HINT3, RPLP0P2, FLCN, RPL7P9, IGSF21, USP8, PEAK3, RPS15AP12, RP11-83J16.3, NDUFS7, SLC25A45

Transcription factor: EMX2 (empty spiracles homeobox 2)
